Organism: Rattus norvegicus
Source: Rat Genome Database, Mammalian Phenotype annotations

Genes whose perturbation gives this phenotype (4):
- Nppa (natriuretic peptide A): PMID:24006081
- Npr1 (natriuretic peptide receptor 1): PMID:12511524
- Rarres2 (retinoic acid receptor responder 2): PMID:29906243
- Sod3 (superoxide dismutase 3): PMID:31972339

Phenotype: increased systemic arterial diastolic blood pressure
abnormal increase in the pressure in the arteries between heart beats when the heart is relaxed
Identifier: MP:0006143
Parent terms: is a increased systemic arterial blood pressure
